microRNA set: Raphe Nuclei
Species: Mus musculus
Database: miEAA, miRWalk Organs mature

microRNAs (1):
- mmu-miR-16-5p
